# rhombomere 4 development

Organism: Rattus norvegicus
Source: Gene Ontology annotations
Aspect: biological process
Evidence codes: ISO sequence orthology

The process whose specific outcome is the progression of rhombomere 4 over time, from its formation to the mature structure. Rhombomeres are transverse segments of the developing rhombencephalon. Rhombomeres are lineage restricted, express different genes from one another, and adopt different developmental fates. Rhombomeres are numbered in anterior to posterior order.

Genes annotated directly (3):
- Hoxa1 (homeobox A1): acts upstream of or within, ISO
- Hoxb1 (homeo box B1): acts upstream of or within, ISO
- Hoxb2 (homeobox B2): acts upstream of or within, ISO

Identifier: GO:0021570
Parent terms: is a rhombomere development
